GO term: tRNA-splicing ligase complex
Species: Canis lupus familiaris
Database: Gene Ontology annotations
Description: A protein complex that catalyzes the ligation of cleaved pre-tRNAs by directly joining spliced tRNA halves to mature-sized tRNAs by incorporating the precursor-derived splice junction phosphate into the mature tRNA as a canonical 3',5'-phosphodiester.
Identifier: GO:0072669
Synonyms: tRNA splicing ligase complex
Parent terms: is a intracellular protein-containing complex; is a catalytic complex
Aspect: cellular component
Evidence codes: IBA biological aspect of ancestor; IEA electronic annotation

Genes annotated directly (7):
- TSLIG1 (tRNA splicing ligase complex subunit 1): part of, IBA; IEA
- RTCB (RNA 2',3'-cyclic phosphate and 5'-OH ligase): part of, IEA; IBA
- DDX1 (DEAD-box helicase 1): part of, IEA
- TSLIG3A (tRNA splicing ligase complex subunit 3A): part of, IBA; IEA
- C2orf49: part of, IEA
- RTRAF (RNA transcription, translation and transport factor): part of, IBA
- TSLIG3B (tRNA splicing ligase complex subunit 3B): part of, IBA; IEA
